Organism: Homo sapiens
Source: DSigDB
Evidence: text mining of abstracts

Genes named with it (87):
- ABCA1 (ATP binding cassette subfamily A member 1): PMID 24246704, 22510844, 23378339, 22495823, 24496004, 20388852
- ABCG2 (ATP binding cassette subfamily G member 2 (JR blood group)): PMID 22894673, 22978339, 21487020, 21487020, 20304939, 20304939
- ACIN1 (apoptotic chromatin condensation inducer 1): PMID 24388167, 24939470, 20736812, 21774103, 24816784
- AKR1B1 (aldo-keto reductase family 1 member B): PMID 24827134, 20803614, 21868365, 21079146, 24114668, 20726858
- ALK (ALK receptor tyrosine kinase): PMID 23154552, 23176618, 22980554, 21168933, 24486058, 23591906
- ATP8A2 (ATPase phospholipid transporting 8A2): PMID 23380224, 23930994, 23273428, 21644362, 22204331, 23096116
- AURKB (aurora kinase B): PMID 19881544, 22425385, 22131878, 22075159, 20684746, 22115753
- BCL2 (BCL2 apoptosis regulator): PMID 21914853, 22048644, 23382048, 24345487, 24528083, 22331221
- BID (BH3 interacting domain death agonist): PMID 22946346, 23099006, 24085777, 24169346, 24456794, 24423918
- BRCA1 (BRCA1 DNA repair associated): PMID 20486827, 20608971, 21233402, 20471486, 23407556, 22594511
- CASP3 (caspase 3): PMID 22378048, 20211018, 23527257, 22049529, 21508666, 21508666
- CCNB1 (cyclin B1): PMID 20089566, 24832599, 24116948, 24009843, 24722287
- CDCA7L (cell division cycle associated 7 like): PMID 24064970, 20660959, 21487324, 21404106, 23621919
- CDH2 (cadherin 2): PMID 22287743, 21825259, 23371860, 21939503, 22568942, 24768708
- CDKN2A (cyclin dependent kinase inhibitor 2A): PMID 21852385, 23460709, 21352589, 21352589, 24101933
- CDT1 (chromatin licensing and DNA replication factor 1): PMID 22462752, 20304939, 20304939, 21653689, 21088257, 21420313
- CEACAM3 (CEA cell adhesion molecule 3): PMID 24047779, 23099808, 22421774, 24922695, 22276032, 23591159
- CIP2A (cellular inhibitor of PP2A): PMID 23178652, 22980218, 22980218, 25077545, 24954871
- COG3 (component of oligomeric golgi complex 3): PMID 22985962, 23856246, 23499205, 22281684, 23817662, 24353011
- CSF2 (colony stimulating factor 2): PMID 21681573, 20146086, 22406592, 22329199, 24048704
- CYGB (cytoglobin): PMID 23094511, 23664723, 23207012, 23913028, 20195169, 24041628
- CYP2C8 (cytochrome P450 family 2 subfamily C member 8): PMID 23094511, 23664723, 23664723, 23207012, 21653689, 21553932
- CYREN (cell cycle regulator of NHEJ): PMID 20184251, 21149474, 21955928, 22329199, 21493184, 22253412
- DDR2 (discoidin domain receptor tyrosine kinase 2): PMID 21806322, 22372497, 20515495, 24575658, 20397918, 20127143
- DECR1 (2,4-dienoyl-CoA reductase 1): PMID 21395287, 21482679, 23974111, 24048704, 24713129
- EGF (epidermal growth factor): PMID 23136193, 21142856, 20146583, 23377280, 22500688, 21658788
- EGFR (epidermal growth factor receptor): PMID 21969500, 23452275, 23254265, 23223401, 21422426, 24611018
- EIF4A1 (eukaryotic translation initiation factor 4A1): PMID 22236867, 22236867, 22236867, 23883783, 23883783, 21498638
- ELF3 (E74 like ETS transcription factor 3): PMID 22075159, 21402055, 22689061, 20823411, 24512728, 20619923
- EML4 (EMAP like 4): PMID 23785245, 23181703, 21904575, 23394083, 22703830, 23918070
- EPHB2 (EPH receptor B2): PMID 20615764, 20179222, 23883783, 22701710, 23133538, 22418982
- ERBB2 (erb-b2 receptor tyrosine kinase 2): PMID 20085861, 20476793, 22199274, 21554040, 22753918, 24457379
- ERBB3 (erb-b2 receptor tyrosine kinase 3): PMID 21273611, 23172311, 20647770, 23313199, 22609229, 24014028
- ERBB4 (erb-b2 receptor tyrosine kinase 4): PMID 24754585, 20211018, 21439954, 22458527, 22319204, 21827413
- ESR1 (estrogen receptor 1): PMID 24886537, 22520733, 21396117, 21161370, 24447935
- FLT1 (fms related receptor tyrosine kinase 1): PMID 20159523, 24675359, 20709649, 20199974, 22336242, 21632449
- GYPE (glycophorin E (MNS blood group)): PMID 20580994, 20580994, 20513938, 24133973, 21235620, 19850672
- H2AX (H2A.X variant histone): PMID 24052078, 20347166, 21665306, 23548265, 21455577
- HLP (hyperkeratosis lenticularis perstans): PMID 24388705, 23664723, 20716581, 20684746, 23913028, 24133973
- HRAS (HRas proto-oncogene, GTPase): PMID 21969500, 21550561, 20702788, 21665304, 23617344, 21273183
- IGF1R (insulin like growth factor 1 receptor): PMID 23911281, 23950876, 24339922, 21774103, 24895459, 24458568
- IGFBP1 (insulin like growth factor binding protein 1): PMID 22025157, 22237261, 23994953, 22495823, 21367530, 22860018
- IGLL3P (immunoglobulin lambda like polypeptide 3, pseudogene): PMID 24922695, 20094773, 21965761, 20061047, 22210086
- IL6 (interleukin 6): PMID 20146583, 23276936, 20643778, 23477747, 21687596, 24768708
- KDR (kinase insert domain receptor): PMID 20558072, 22173702, 21330783, 22204331, 22011666, 21212155
- KIT (KIT proto-oncogene, receptor tyrosine kinase): PMID 22023787, 21212155, 22285130, 20127563, 24849582, 22174910
- KRT19 (keratin 19): PMID 24922695, 23591159, 22869475, 21976532, 21976532
- KRT6B (keratin 6B): PMID 24305627, 21571389, 22302349, 23591159, 20927525, 22974223
- LDHA (lactate dehydrogenase A): PMID 21071994, 21242665, 21079146, 21826647, 23783797, 24854556
- MAP3K1 (mitogen-activated protein kinase kinase kinase 1): PMID 23979919, 23371856, 22144664, 22135231, 23470965, 21455577
- MAPK3 (mitogen-activated protein kinase 3): PMID 20564646, 24976727, 23979919, 21974937, 23552733, 21439954
- MET (MET proto-oncogene, receptor tyrosine kinase): PMID 24327683, 20146583, 23922054, 22154113, 24101053, 22263058
- MMP9 (matrix metallopeptidase 9): PMID 21821699, 24854556, 24854556, 22418433, 22418433
- MTOR (mechanistic target of rapamycin kinase): PMID 20683448, 24368400, 20405329, 20367287, 22540086, 23226094
- MYC (MYC proto-oncogene, bHLH transcription factor): PMID 24922639, 22969147, 23185274, 22171126, 20459769
- NRG1 (neuregulin 1): PMID 23313199, 23328545, 21792199, 24252174, 24252174, 23399902
- NUCLEOLIN (nucleolin multifunctional protein): PMID 22588882, 21793576, 22316604, 24352766, 24836441, 21352589
- OPTN (optineurin): PMID 24026012, 21688034, 20142592, 23099361, 24629040
- PARP2 (poly(ADP-ribose) polymerase 2): PMID 20211018, 24954871, 21767894, 21273177, 23601074, 20459769
- PAX3 (paired box 3): PMID 22907806, 21045138, 21559212, 20732960, 23050025
- PCNA (proliferating cell nuclear antigen): PMID 24971999, 21555162, 21555162, 20459769, 23050025, 23050025
- PCSK9 (proprotein convertase subtilisin/kexin type 9): PMID 24095095, 22173702, 23119048, 21053345, 23943298, 24922639
- PGP (phosphoglycolate phosphatase): PMID 22821179, 20388852, 20211018, 24399305, 24842595
- PGR (progesterone receptor): PMID 20148071, 22520733, 21396117, 21161370, 20685042
- PIK3CD (phosphatidylinositol-4,5-bisphosphate 3-kinase catalytic subunit delta): PMID 23450128, 23136191, 20197390, 22065749, 20073576, 24857785
- PLXNA3 (plexin A3): PMID 22659963, 24121455, 23906302, 20615922, 21345607, 21274533
- PPARG (peroxisome proliferator activated receptor gamma): PMID 21079958, 22634341, 20199974, 21330783, 21386629, 21791058
- PR@: PMID 23313173, 21272953, 21610154, 22420950, 23863659, 20182725
- PTEN (phosphatase and tensin homolog): PMID 22133747, 24352766, 20462843, 22502680, 23788917, 22075159
- PTK2B (protein tyrosine kinase 2 beta): PMID 22978339, 23115635, 22510844, 22237259, 21974937, 23180942
- RASGRF1 (Ras protein specific guanine nucleotide releasing factor 1): PMID 23536720, 24101053, 20643778, 23045285, 24901237, 24615768
- ROS1 (ROS proto-oncogene 1, receptor tyrosine kinase): PMID 24857785, 24165158, 24889366, 24857124, 23918070, 22617245
- RPN2 (ribophorin II): PMID 24047779, 22421761, 23474550, 20841924, 22189235, 21611090
- SCARNA5 (small Cajal body-specific RNA 5): PMID 23832120, 24403856, 20206609, 22701710, 23014761, 23110505
- SH3PXD2A (SH3 and PX domains 2A): PMID 22271877, 21352589, 23136191, 21187500, 21087480, 23470965
- SLC22A3 (solute carrier family 22 member 3): PMID 23963283, 23994953, 23104476, 21252289, 24746758
- SMC3 (structural maintenance of chromosomes 3): PMID 24493829, 24493829, 23382048, 24345487, 21508666
- SMUG1 (single-strand-selective monofunctional uracil-DNA glycosylase 1): PMID 24845729, 23027207, 24505298, 23372867, 24316967
- SRC (SRC proto-oncogene, non-receptor tyrosine kinase): PMID 24911146, 21897118, 23095522, 21623279, 23974111, 22973961
- STAT3 (signal transducer and activator of transcription 3): PMID 22986230, 24280348, 20332450, 22412142, 23133538, 21163936
- TFE3 (transcription factor binding to IGHM enhancer 3): PMID 22047509, 22047509, 24575658, 23276936, 22236867, 21768463
- TP53 (tumor protein p53): PMID 21852385, 24493829, 23856246, 21559212, 21807458, 21396117
- TSC1 (TSC complex subunit 1): PMID 20608971, 24551227, 24722501, 23115635, 24026012, 21901396
- TYMS (thymidylate synthetase): PMID 22341133, 20061047, 19886911, 21487324, 21970874, 22443647
- VEGFA (vascular endothelial growth factor A): PMID 20199973, 22409867, 22004800, 22017239, 22458519, 20010948
- VIM (vimentin): PMID 22287743, 21825259, 23994953, 23520479, 24026012, 24597745
- ZHX2 (zinc fingers and homeoboxes 2): PMID 20197396, 23725711, 20388063, 21599629, 22174910, 23879247

Compound: Erlotinib
